# detection of visible light

Organism: Danio rerio
Source: Gene Ontology annotations
Aspect: biological process
Evidence codes: IEA electronic annotation; IMP mutant phenotype

The series of events in which a visible light stimulus is received by a cell and converted into a molecular signal. A visible light stimulus is electromagnetic radiation that can be perceived visually by an organism; for organisms lacking a visual system, this can be defined as light with a wavelength within the range 380 to 780 nm.

Genes annotated directly (2):
- opn1sw2 (opsin 1 (cone pigments), short-wave-sensitive 2): acts upstream of or within, IMP PMID:38043833
- synj1 (synaptojanin 1): acts upstream of or within, IMP PMID:11222552

Genes annotated directly: involved in, IEA (8):
opn1lw1, opn1mw1, opn1mw3, tmtopsb, opn1mw2, opn1lw2, opn4a, opn1mw4

Further genes annotated to more specific terms (4):
- grk7a (G protein-coupled receptor kinase 7a)
- opn4.1 (opsin 4.1)
- rho (rhodopsin)
- ush2a (Usher syndrome 2A (autosomal recessive, mild))

Identifier: GO:0009584
Parent terms: is a detection of light stimulus
Child terms with annotated genes: phototransduction, visible light (4)
